Scotophilus heathii: curated Gene Ontology annotations
Source: UniProt-GOA
Evidence codes: ISS sequence or structural similarity

mitochondrial inner membrane (cellular component, GO:0005743)
- MT-CYB (Cytochrome b): located in, ISS
